GO term: acetylcholine uptake
Species: Canis lupus familiaris
Database: Gene Ontology annotations
Description: The directed movement of acetylcholine into a cell, typically presynaptic neurons or glial cells. Acetylcholine is a major neurotransmitter and neuromodulator both in the central and peripheral nervous systems. It also acts as a paracrine signal in various non-neural tissues.
Identifier: GO:0051630
Synonyms: acetylcholine import
Parent terms: is a acetylcholine transport
Aspect: biological process
Evidence codes: IEA electronic annotation

Genes annotated directly (1):
- SLC18A3 (solute carrier family 18 member A3): involved in, IEA
